GO term: positive regulation of viral genome replication
Species: Homo sapiens
Database: Gene Ontology annotations
Description: Any process that activates or increases the frequency, rate or extent of viral genome replication.
Identifier: GO:0045070
Synonyms: up regulation of viral genome replication; up-regulation of viral genome replication; upregulation of viral genome replication
Parent terms: is a regulation of viral genome replication; is a positive regulation of viral process
Regulates: positively regulates viral genome replication
Child terms with annotated genes: positive regulation of single stranded viral RNA replication via double stranded DNA intermediate (2)
Aspect: biological process
Evidence codes: IDA direct assay; IEA electronic annotation; IMP mutant phenotype; NAS non-traceable author statement; TAS traceable author statement

Genes annotated directly (28):
- ADAR (adenosine deaminase RNA specific): involved in, IDA PMID:19651874
- ADARB1 (adenosine deaminase RNA specific B1): involved in, IMP PMID:21289159
- CCL5 (C-C motif chemokine ligand 5): involved in, TAS PMID:10488085
- CD28 (CD28 molecule): involved in, NAS PMID:7492435
- CNOT7 (CCR4-NOT transcription complex subunit 7): involved in, IMP PMID:23386060
- DDB1 (damage specific DNA binding protein 1): involved in, IMP (has input UniProtKB:Q99IB8) PMID:23137809
- DDX3X (DEAD-box helicase 3 X-linked): involved in, IMP PMID:20862261
- FKBP6 (FKBP prolyl isomerase family member 6 (inactive)): involved in, IMP PMID:26567527
- GBP7 (guanylate binding protein 7): involved in, IMP PMID:33408175
- HACD3 (3-hydroxyacyl-CoA dehydratase 3): involved in, IMP PMID:18160438
- IFIT1 (interferon induced protein with tetratricopeptide repeats 1): involved in, IDA PMID:19416887
- LARP1 (La ribonucleoprotein 1, translational regulator): involved in, IMP PMID:26735137
- NOTCH1 (notch receptor 1): involved in, IEA
- NR5A2 (nuclear receptor subfamily 5 group A member 2): involved in, IDA PMID:19264593
- PABPC1 (poly(A) binding protein cytoplasmic 1): involved in, IMP PMID:26735137
- PDE12 (phosphodiesterase 12): involved in, IMP PMID:15231837
- PKN2 (protein kinase N2): involved in, IMP PMID:15364941
- PPIA (peptidylprolyl isomerase A): involved in, IMP PMID:19932913
- PPID (peptidylprolyl isomerase D): involved in, IMP PMID:19932913
- PPIE (peptidylprolyl isomerase E): involved in, IMP PMID:19932913
- PPIH (peptidylprolyl isomerase H): involved in, IMP PMID:19932913
- RAD23A (RAD23 nucleotide excision repair protein A): involved in, IMP PMID:20614012
- SRPK1 (SRSF protein kinase 1): involved in, IDA PMID:20498328
- SRPK2 (SRSF protein kinase 2): involved in, IDA PMID:20498328
- STAU1 (staufen double-stranded RNA binding protein 1): involved in, IMP (has input UniProtKB:Q99IB8) PMID:23907398
- TARBP2 (TARBP2 subunit of RISC loading complex): involved in, IDA PMID:11641396
- TMEM39A (transmembrane protein 39A): involved in, IDA PMID:31849860
- VAPB (VAMP associated protein B and C): involved in, IMP PMID:16227268

Further genes annotated to more specific terms (2):
TOP2A, TOP2B
